Gene list: DPYSL2
Species: Homo sapiens
Database: Enrichr library BioPlex 2017
Set type: proteins that physically interact with the named protein or belong to its complex
Resource: http://bioplex.hms.harvard.edu/

Genes (13):
HAX1, LGALS7, DGUOK, DNAAF2, ARMC1, DPYSL5, KLHDC3, TGIF2LY, DPYS, TAFA3, DPYSL3, WDR83, NUFIP1
